Tbx5 (T-box 5) (part 4 of 4)
Mus musculus, TFLink, small- and large-scale evidence

Targets, continued:
Map3k14 Gabarapl2 Yipf4 Plgrkt Tada1 Obi1 Zfp595 Tex261 Etv5 Igsf3 Slc6a20a Ffar3 Spp2 Dap Unc5c Igsf9b Ptgs2 Gsk3b Adcy10 Fmo5 Dennd6a Msto1 Cfap298 Rnh1 Cimip5
Ptgis 4930523C07Rik Selenos Vil1 Rfx2 Nup188 Mns1 Hoxc6 P4ha3 Zscan26 Zfp687 Paip1 Tenm3 Nhsl1 Mroh5 Dnase1l1 Scn3a Col16a1 Nuak1 Ctdsp1 Zcchc8 Lmod3 Rbm43 Nog Bmpr1b
H2az1 Zfp341 Rac3 Dennd11 Zfp532 Orc2 Dynlt4 Actc1 Pcdhgc4 Xbp1 Cox7a2l Calr Rdh14 Mboat1 Dlat Lyve1 Cacnb4 Ptpre Xrn2 Chpf Sec31b L1cam Pxn Zfp821 Miga1
Fmnl1 Plk3 Shld1 Msmo1 Slc25a51 Avp Myocd Gmpr Ccdc43 Rhog Lyrm9 Syt12 Pphln1 Ppp2r2d Gsdmc Rpl37a Edar Cdc25b H2ac21 Extl3 Tmem62 Plekha3 Pabpc4 Rpl7l1 Bcl2l12
Agxt2 Mr1 Plk2 Gsap Ctf2 Adh5 Fam78b Vps18 Ca11 Aars2 Cacul1 Arpc4 Gask1a Ephb2 Ddn Acss3 Uba5 Il1rl2 Rps6kc1 Gna15 Vps37b Ccne1 Tgfbr3 Zmpste24 Taf9
Cnot2 Klhl29 Khnyn Snx15 Bcas2 Bach1 Irx5 Ccin Alg6 Fmc1 Tpst1 Tpt1 Tmpo Emilin1 Dhx38 Rxylt1 Ptpn11 Dcbld2 Clybl Arl2bp Tsg101 Hoga1 Acp5 Rnf169 Osr1
Rpap3 Tafa3 Vav2 Nhej1 Rnf4 Kctd9 Rabgap1 Mtif2 Dapk3 Dtd2 Pclaf Tax1bp1 Dcph1 Lifr Dalrd3 Yipf5 Pole Vangl1 Ttc19 Jkamp D930020B18Rik Bbs10 Tex48 Mpc2 Il11
Icam1 Cdc42ep2 Fv1 Yy2 Calu Gng13 Dll1 Mrps11 Gpn3 Dna2 Klhl30 Ppp6c Ptbp3 Bckdha Fgf2 Abcd3 Rangap1 Gps2 Fbxo5 Grid2 Spin4 Dnajc17 Pgbd5 Klk8 Bcl2l15
Dmpk Slfn5 Mad1l1 Trappc4 Tm2d1 Ptger1 Wipf3 Fgfr4 Ptpn5 Add2 Zfp945 Zfp949 Sec23b Cbx8 Tns1 Nceh1 Commd5 G3bp1 Prrt3 Lrrc52 Gm28043 Mcm2 Kcnq4 Klhl9 Crocc
Zfp319 Ripply2 Inppl1 Tanc1 Espl1 Pde8b Elp3 Lyset Braf Dlec1 Apobec4 Hoxc8 Cfap69 Arhgap21 Itga2b Utp3 Syt13 Ahnak Dolpp1 Saraf Naaa Leng9 Aftph Thumpd2 Zfp688
Fam174c Appl2 Map4k5 Mt1 Elavl1 Ddx43 Ntm Zhx2 Sri Gpr155 Hspa14 Ppp1r16a Vps45 Iars1 Ap1s3 Tcf7l2 Akip1 Galk2 Snrpb Parvb Tmod4 Map2k4 Sox11 Foxk2 Sema3a
Cpsf4 Coq8b Nhp2 Cnppd1 Tubb3 Rrp1 Lpin3 Scaf1 Qars1 Tnfaip1 Dnajc28 Lmbr1l Adgrf3 Papola Lamtor5 Pcp4l1 Gpd1 Ldhb Hsd17b4 Wfdc1 Poc5 Arfip1 Hook3 Elp6 Slc27a2
Sepsecs AI854703 Csde1 Ap5m1 Tusc2 Klhl8 Traip Irs2 Gm8206 Map2k7 Phyhip Drd4 Kcnab1 Ubxn7 Chst13 Ano6 Cidea Zfp507 Nmt2 Sumo3 Ccdc116 Dhcr24 Rrbp1 Cdc42bpg Disc1
Ubash3b Nsd2 Map3k12 Mis12 Ccnl1 Siah1a Nmnat3 Myom1 Tbc1d31 Kcnb2 Dkkl1 Dzip3 Cstf2 Tnfrsf10b Cited1 Nudt9 Pygo2 Phf6 Zdhhc23 Hps5 Pgm2 Atp1a1 Mitd1 Tasor Tdg
Ezh1 Mrtfa Hapln4 Acmsd Rcan2 C1qtnf6 Ccdc40 Cep350 Rnf31 Ubr5 Lrp10 Nifk Fbp2 Nacc1 Pan2 Wdr1 Vps4b Cyb5r4 Tomm7 Polr2l Slc9a2 Fgf10 Pold3 Sybu Trip6
Cyp2s1 Hcfc1r1 Zfp113 Mtmr2 Trpm8 Rab3gap2 Upf3b Wasl Nsun6 Amer2 Cript Anxa8 Ldb3 Tcf3 Rad51c Pttg1 Ak5 Pde5a Cdc42bpa Med19 Gm9978 Nbn Plxnd1 Cyp27a1 Creb5
Cfh Stxbp5l Cstf3 Tlx2 Asb10 Tsr1 Rad1 Wac Cfap299 Txlnb Hoxc12 Cadps2 Nsmce4a Fbxl4 Rpl5 Apcdd1 Rbbp4 Zfp956 Rnf214 Cpap Tm7sf2 Idi1 Arhgap36 Bsx Timm21
Lrrc42 Smpd4 Rgs10 Capns1 Rps19 Oacyl Snx12 Tpcn1 Mt-Cyb Mocs3 Nckipsd Mroh8 Cald1 Nkx6-2 Cntln Tnfrsf1a Fcho2 Tnpo1 Prickle1 Fbxo33 Nbas Hspb6 Avpi1 Elovl3 Gars1
Mafk Traj30 Gdf7 Chst12 Casq2 Misfa Ptgdr Mpz Exoc1 Tspan15 Oxsm Polr3c Ubiad1 Clhc1 Mnt Mcfd2 Marchf4 Wfdc3 Utp11 Map7d1 Krt79 H2-K1 Ndufc2 Abhd14b Gnb2
Tmem97 Rhobtb2 Pygb Cmtm4 Sarm1 Cdkn2d Agt Ccdc78 Cldn12 Abcb1b Pax5 Noc3l Smarcc1 Lrrc1 Mtg2 Gpr146 Htatip2 Ostc Ebp Pde10a Hus1 Npr3 Ssu2 Mamdc4 Immp2l
Iffo2 Tnfrsf21 Zbtb49 Prkar1b Ulk1 Zfp236 Zfp472 Kcng3 Wfdc21 Frrs1 Zfp473 Crot Lipt1 Ppa1 Plaat5 Inpp5f Commd3 P3h4 Cwc25 Mc1r Rpl39 Mn1 Slc48a1 Xiap Rnf170
Ap2b1 Pacsin3 Abca17 Camk2n2 Specc1l Galnt16 Trim69 Coq8a Cacng2 Dnah11 Cyp2w1 Ulk3 Tmem59 Abhd3 Psmb5 Sp3 Magohb Cdc27 Lrrc75b Mbtd1 Ocel1 Tbc1d1 Zfr Ilkap Gm9945
Yipf6 Dhx34 Rfesd Pabir2 Stip1 Jrk Arl2 Vwa8 Trim27 Bmp2k Zfp808 Spata20 Nt5c3 Bcl2l1 Ptpa Dpf3 Eif4a2 Mmp28 Prkrip1 Mlxipl Dnajc3 Zap70 Aanat Snx2 Mtus2
Plat Dhrs3 Adnp Ccr6 Tlr4 Dnaja4 Gorab Zc3h12d Micall2 Vps39 Slc35c1 Itsn1 Srpk1 Ift46 Ppib Plpp6 Pex3 Rmdn2 Fmnl2 Snx16 Cth Tbx15 Mettl16 Ewsr1 Blzf1
Hspa9 Slc25a35 Mroh4 Ern1 Pitpnm2 Tjap1 Tgm7 Enpp3 Vipas39 Chmp6 Dpysl4 Cpxm1 Rrp8 Nrn1 Pitx3 Dock8 Utp25 Golim4 Eid2 Pycr1 Nqo1 Mrpl39 Mlf1 Cd2ap Tkfc
Mafb Wdr5 Efhd2 Daxx Armc5 Tcn2 Pdcl Prkab1 Akap11 Stmn2 Zfp668 Tfam Sgsm3 Mta3 Ankrd23 Spin1 Tab2 Lin52 Six2 Iqank1 Dennd6b Axdnd1 Mbd5 Odad4 Fgfr1
Ephx4 Adamts3 H2ac18 Sprn Smco4 Flt1 Gal Gpsm1 Sned1 Dym Gpank1 Jmjd8 Tmigd1 Gorasp1 Zkscan6 Mdh1b Cmpk1 Ung Tigd2 Prn Zfp770 Nme6 Actr1b Alg1 Rnf121
Amigo3 Dgkq Ate1 Sec14l2 Psmd8 Mfn2 Rab29 Hs1bp3 Vkorc1l1 B3glct Leng8 Fat1 Ercc8 Chmp7 Otoa Gnat2 Eif3c Rtn4rl2 Hmga1 Fam180a Zfp324 Lama2 Ddb1 Rsl1 Selenbp1
Rassf6 Prrc2b Foxc2 Coq7 Rspry1 Tefm Sirt2 Npy2r Atcay Mtf1 Slc39a13 Tbx3 Mep1b Rad51 Igf2 Adgre5 Rrad Lmbrd2 Ulk2 Tigit Pfdn1 Mab21l1 Sppl3 Rrm1 Zfp943
Zfp697 Mvb12a Ccdc83 Tnfaip8 Txlna Jpt2 Lipe Scrib Ghitm Actrt3 Vamp3 Gramd1c Mro Prune1 Preb Slc13a4 Nxph4 Ntmt1 Tent4a Hivep2 Sorcs2 Cenpl Gtpbp4 2410002F23Rik Oaz2
Cacnb2 Isg20 Ikzf4 Zfp454 Eif2b2 Rasal3 Cnot12 Camkk2 Ddhd2 Slfn9 Lbhd1 Plcd1 Rpl24 Lrrtm3 Sh3bp1 Dbh Pih1d2 Zfp617 Hnrnpk Lbr Des Zhx3 Dnai2 Pgd Slc38a6
Hoxb2 Khdrbs3 Mtap Tcaf2 Ccnyl1 Abca8a Tpr Def8 Tlcd2 Tfcp2 Zyg11b Tipin Gpkow Hltf Timcc Tprg1l Man1c1 Foxj3 Tmem35b Aip Tspan14 Cyth2 Dcaf6 Mdga1 Pdcd1
Gda Top2b Ints14 Arx Jun Sptbn4 Asb8 Trappc2 Racgap1 Kyat3 Aldh4a1 Wnt2b Zfp982 Fimp1 Krt12 Sgsh Mtmr11 Stpg2 Hyou1 Zfp87 Tbc1d10a Art3 Cntn4 Mob2 Trip4
Gsx1 Tubb2b Igsf9 Rhof Abhd13 Gba1 Gpatch4 Med18 Uggt1 Phactr2 Cln8 Mt3 Ppil4 Dcp1a Rbx1 Nkd1 Mapkapk2 Pigv Zmat1 Tec Pitpna Ncoa5 Wnt3 Zfp689 Caprin2
Slc66a3 Pdxp Rab1b Zfp267 Ccar2 Chac1 Chd8 Bend6 Ppm1a Zfp398 Myh8 Clptm1l Soat1 Pgap4 Mastl Csf1 Pxdn Ano3 Tmem186 Sclt1 Mkln1 Zfp830 Gpi1 Csrnp1 Pif1
Snx22 Mtnd1 Sema4c Hspa1l Enpp2 Atoh8 Cit Srpk2 Dpp3 Irx2 Paqr4 Mbnl2 Pgm5 Jakmip1 Psmd13 Ier5 Actr2 Mrpl13 Tamalin Fars2 Zc3h10 Scamp2 Ppp1r12c Plpp7 Anxa5
Ppa2 Krt13 Lonp1 Fkbp2 Aqp1 Vsig10l Tmem94 Plekhb1 Atg9a Aqp8 Cyp2r1 Zc3h18 Fgf15 Macroh2a1 Ssr4 Rbmx2 Zfp207 Cdk19 Ttyh1 Hipk1 Rint1 Homer2 Map1lc3b Rala Tsen54
Ipo7 Slc35g1 Shmt2 Wdr44 Art5 Gm7247 Mettl4 Nup214 Sipa1l1 Hjv Dop1b Tmem120a Ddc Lclat1 Fzd1 Pdxdc1 Klf13 Nme5 Slc39a9 Ccdc124 Cep170 Cldn22 Pdlim7 Skil Atf3
Elavl4 Lrrfip2 Cx3cl1 Socs3 Rxrg Tex14 Ninl Epb41l2 Ncapd2 Vti1b Lrrc15 Trappc13 Mlst8 Slc34a2 Higd1a Dennd4a Rtl8b Rbm12b2 Flnc Zpbp2 Vsnl1 Clcn1 Lsm4 Polg Tbc1d8b
Slc25a4 Frs2 Rnf14 Sphk1 Exoc3l Pfas Gsto2 Smad2 Fbxl14 Mst1r Commd1b Wnt11 Agrn Irf2bp1 Il27ra Lrrc14 Lpar5 Ankrd13b Etfdh Rufy4 Kctd13 Ucn Ddias Daw1 Prxl2a
Incenp Zfp382 Bhlhe41 Sfmbt1 Lrp3 Cdkal1 Eif3m Rab8b Shc4 Clcn5 Lrrn3 Klc2 Uchl4 Spaca6 Nipbl Pde6d Colec12 Zranb3 Adamtsl1 Slc12a7 Cfap410 Myo9a Cpb1 Akain1 Esrp1
Tceal9 Nr3c2 Mtcl1 Hip1 Fam120b Smad9 Vcf2 Tm9sf2 Dync2li1 Abhd10 Als2 Gm10644 Hnrnpr Cfap100 Prdm9 Lyzl6 Nmrk1 Cldn23 Ascc1 Pank3 A930033H14Rik Ntrk1 Mpv17l Rcor2 Trim47
Sort1 Id3 Phf10 Zfp354b Tmem39b Usp34 Macf1 Dram2 Fau Dele1 Zzef1 Nfic Yy1 Lamtor3 Rab4b Gramd4 Arhgef25 Klhl2 Polh Tyro3 Ephb1 Synpo Gxylt2 Sgtb Pmpcb
Dbr1 Capzb Cfap97 Hsd17b10 Itm2c Xylt1 Dhps Slc41a1 Btbd6 St8sia6 Metap1 Pdcd6 Bckdhb Mcm10 Ppp1r8 Daam2 Gas2l3 Cotl1 Tmc6 Smc1b Aplp1 Cltb Ptpdc1 Chst2 Cdh15
Gpr157 Slc9a8 Focad Brk1 Lpcat1 Gdpd2 Shank3 Trip13 Cbx4 Smurf2 Psd3 Ifi211 Mterf3 Suds3 Fitm2 Lrrk2 Thap1 Pwwp2b Get4 Rpn2 Dhx33 Lgals9 Eif2d Taf6l Lmf2
Stmnd1 Natd1 Upf3a Mical2 Slc7a7 Kcnc4 F11r Nupr2 Csnk1d Tk2 Taf12 Ssmem1 Rnf157 Tgds Parn Dync2h1 Fam53a Tmem129 Ano7 Abca4 Gjc1 Mms22l Tap2 Cuta Nr5a2
Mks1 Kdm4c Gipc1 Wipf2 Zc3h6 Zng1 Eml2 Hsph1 Bap1 Mfsd1 Mapre2 Wdr38 Plaur Snap47 Tyw5 Rbm46 Duoxa2 Pelp1 Zfp593 Hnrnpc Golga2 Dusp3 Lrguk Ppp1r42 Yipf7
Unc119 Tcam1 Rpl37 Lrrk1 9130213A22Rik Arg2 Sugct Glmn Scarf2 Adamts7 Wrap53 Art1 Pcx Skp2 Stbd1 Bhlha15 Tiparp Zfp24 Mindy4 Dcaf15 Kdm1b Nyap1 Tmem217 Cnpy3 Fut1
Cep164 Xkr6 Oas3 Ccdc137 Mmachc Nqo2 Fam98a Anks3 Thg1l Mtmr1 Phldb2 Ca8 Psmg2 Rfc5 Micall1 Pex13 Cdk5r1 Rcc1l Rgs3 Timm17b Zfp422 Trmt2b Qng1 Mrm2 Appl1
Ifnlr1 Mrps15 Egfl7 Gm973 Rsrc2 Pcdhgb6 Tspan31 Ppp4r3a AA474408 B430218F22Rik Hk1 Aspm Chrnb4 Cfap126 B3gnt7 Acrv1 Ppp1r21 Flywch2 Txnl4b Setd7 Atp6v1g1 Dbn1 Borcs6 Pkia Fmo1
Oxsr1 Kremen1 Pum2 Elovl6 Kcnj4 Hspb1 Fto Cox8a Nebl Pabir1 Gmpr2 Chrm2 Guca2a Samd8 Lca5 Tnnt3 Net1 Cldnd1 Unc45a Emsy Mtmr6 Harbi1 Bdkrb2 Rap1gds1 Coq6
Kalrn Omd Rcbtb2 Cetn2 Ttc39d Fibcd1 Man2b1 Pbxip1 Prr22 Mef2a Chit1 Mrpl11 Ech1 Ergic1 Gtpbp8 Bscl2 Adgrg6 Cbx5 Rab5c Ttll7 Klhl7 Myo6 Cks1b Ppp2r2c Atp1b1
Zxdc Cfap221 Synpo2l Tpgs2 Nelfb Lsmem1 Tbca Virma Pbx1 Wdtc1 Fam13a Cxadr Onecut2 Lonrf3 Eps15 Slc39a1 Prkg1 Nos1ap Gpatch2 Rmi1 Ntng1 Cox6a1 Dut Puf60 Nhlrc2
Zfp456 Stub1 Chek1 Frmd8 Tsnax Klhl11 Dnajc16 St14 Prkce Ubfd1 Hpca Pramel12 Prkca Gm21992 Lcp1 Tyms Med28 Herc1 Ccdc85b Fjx1 Prss27 Ercc4 Scgb3a2 Nr2c1 Cd276
Tmem259 Pitpnb Aptx St7l Spryd7 Slc18b1 Znfx1 Trim44 Polr2b Bhlhe40 Cnr1 Ifi213 Rbl1 Dpt Ube2r2 Phka2 Adcy8 Ivns1abp Magt1 Trmt44 Clp1 Shisal2a Lmbr1 Gch1 Clasrp
Rnf130 E130208F15Rik Bik Smc2 Skida1 Plxna2 Glrx5 Caprin1 Prdm16 Cp Slc15a4 Tas2r41 Nat2 Pnpla6 Nphp4 Nans Flvcr1 Gls2 Kbtbd2 Ube2d1 Edaradd Prrt1b Rab20 Kat6a Cspg4
9030612E09Rik Ctnna1 Tox2 Uhrf2 Coprs Srsf6 Lrpap1 Ankk1 Wtip Rpl7a Rmnd5b Ptprm Rasgrp1 Fam184a Cacnb1 Metrn Morn1 Apbb1 Camsap1 Gm14326 Abca7 Pdlim2 Lef1 Csnk2a1 Lbp
Polr1b Mycl A630095N17Rik Fbxl12 Zdhhc6 Det1 Gfm2 Dpm3 Eif3j2 Entpd6 Unkl Ppt2 Mpdz Tmem145 Emc7 Phf3 Fst Actb Apc2 Tceal8 Hdc Nsmce2 Kcp Slc6a21 Camkv
Nudt17 Epop Pak1ip1 Hmgcs2 Sap30bp Qtman Emc9 Kcnj5 Spata7 Socs1 Prrc2a Zfp729a Aldh3b3 Klhl28 Gcsam Ecpas Iftap Ndufv2 Cmtm8 Gpaa1 Dhodh Il22ra1 Gins1 Lysmd3 Gpr173
Stx18 Rtraf Nhs E2f6 Arhgef40 Col1a2 Ppp1r1c Fhip1b Guf1 Zfp322a Atp2b2 Pik3ap1 Afg3l1 Clspn Jag2 Parp9 Kif15 Tnni1 Dock3 Wdr91 Ccna2 Ankrd13d Dnah9 4930544D05Rik Cxcl17
Ccl28 Orm3 Stard10 Slc25a16 Extl2 Mob1b Man2c1 Yaf2 Gpx4 Phyh Lamc1 Ccdc47 D930048N14Rik Serpinb6b Gm17651 Tspan5 Matn2 Macrod1 Atp13a3 Med7 Nme8 Prelid1 Prep Edf1 E2f1
Mall Smim29 Heg1 Siae Adamts1 Xxylt1 Sh3bgrl Mrm1 Mid2 Jup Arfgef1 Gata2 Fbxl17 Rex1bd Stk3 Zfp455 Nr2f6 Asprv1 Eef1d Elf1 Aar2 Mak16 Csrnp2 Jmjd1c Rps15
Sptbn1 Slc2a3 Taf5l R3hdm1 Vav3 Ablim3 Sel1l Apex2 Plbd1 Tfg Cbx2 Thada Dock11 Pxylp1 Naa38 Tpp2 Ccdc150 Prelid3a Pgam5 E030025P04Rik Vps37d Usp39 Ptk2b Socs2 Pcnx4
Nell1 Akap8 Psph Fbxo4 Mlx Pde4a Kctd15 Zfand4 Ctns Tmf1 Fam227b Bicdl1 Tbx18 Ddx39b Gal3st2 Ppp1cc Rmnd5a Git1 Sptlc1 Srgap2 Ints7 Ebf1 Scaf8 Asb1 Pes1
Agrp Med21 Yes1 Mlh3 Rsad1 Sprtn Lrfn5 Mtus1 Glipr2 Dph2 Slc39a11 Sh3glb1 Serhl Rgp1 Pabpc4l Atf7 Ephx1 Luc7l3 Cep112 Urm1 Snorc Trmt11 Ide Igkv1-35 St6galnac2
Wnt9b E2f4 Prorsd1 Pak3 Cr1l Dusp12 Rap1a Mast4 Baiap2 Gm10428 Zfp524 Plekho1 Snx17 Fdxr Etv6 Fbxw17 Exd1 Itga11 Alox12 Mex3b Setmar Aen Ntpcr Nrg1 Psmd4
Rit1 Zfp703 Sec61bl Zfp414 Ereg Tmem80 Napg Shroom1 Sumf2 Padi3 Nckap1 Mrap Plcb2 Bcap31 Has3 Atp13a1 Zfp944 Ddx56 Zmym1 Sostdc1 Strip2 Zfp788 Dtx4 Efnb2 Ddx19b
Gfra1 Cdk14 Zfp551 Smim12 Rgs9bp Tlk1 Lancl3 Loxl1 Fbn2 Chd7 Hdac4 Asap1 Cfap300 Fstl1 Taf13 Dhx15 Mmgt1 Zfp85 Casp8ap2 Gatc Orc5 Cmtm1 Fastkd3 Dtx2 Wdr93
Fblim1 Zwint Wsb2 Ypel1 Kcnab3 Shisa6 Stxbp3 Slc16a5 Pgm2l1 Onecut1 Lratd1 Morf4l2 Ppp1r14b Eif2ak3 Prlr Tmem154 Stradb Atg13 Pwp2 Cox6c Zfp358 Pbx4 Ints11 Nptxr Fbxo9
Chst10 Flrt2 Rbm20 Nfyc Ddx54 Cldn34c1 Ccnt1 Tmem203 Tmub2 Lrr1 Gm3604 Mipol1 Mcpt2 Cinp Ubr2 Usp53 Abl1 Tinf2 Rsbn1l Ugp2 Immt Parpbp Ehmt2 Chordc1 Actn3
Sntb2 Mysm1 Mapkapk5 Srcin1 Cyp4f13 Mast3 Plekhf1 Klhdc4 Sgip1 Trpc4ap Slc26a6 Slc16a3 Syne3 Mrpl22 Hilpda Ascl5 Mrpl58 Smox Cryl1 Hyal2 Hspb3 Bicd1 Prdm2 Rhbdl3 Nsun7
Zmynd8 Sh2d1b1 Crlf2 Drgx Tmtc1 Kif5c Ctsa P2rx3 Elof1 Dnajb14 Trp53rkb Nfat5 Ufm1 Fbxo47 Ttc17 Bckdk Golph3l Tjp1 Rab39b Inafm1 Cnbp Chpt1 Drap1 Rexo4 Irf5
Fgfr2 P4htm H2-M3 Ubr7 Nek2 Apba1 Kdelr1 Gcdh Eno4 Cnpy4 Ddx52 Sox13 Acbd3 Zfp800 Cib1 Gde1 Nvl Cystm1 Myof Rfk Gm27021 Nucb1 Abca1 Smyd5 Rps21
Tex12 Flcn Dock10 Bag4 Pttg1ip Zbtb43 Trnp1 Hoxd10 Wrap73 Cpxm2 Hspd1 Nkd2 Luzp1 Pcyox1 Taf1d Ankrd39 2810021J22Rik Dicer1 Irak2 Hibch Lims2 Foxred2 Mpi Tmem117 Txn2
Evl Dusp19 Ppcs Setd5 Wdr41 Crmp1 Nptn Rhobtb3 Cav2 Syn2 Cacna1h Uba6 Znrf2 Tspan9 Tbc1d23 Sar1a Rab11b Snx6 Rd3l Prss36 Dip2b Krtap28-13 Wdr47 Ppp1r2 Mettl18
Ercc6 Pfkm Chrac1 Malsu1 Leprot Traj39 Tgfbrap1 Dcxr Smim22 Trappc6a Banp Arc Nr6a1 Stambp Ing2 Ly96 Kcnc1 Nppb Uqcc1 Tmem179b Usb1 Irak1bp1 Grhpr Nfs1 Tshz2
Rab7b Mtrr Gas2 Gm20604 Pbdc1 Nynrin Il6 Kbtbd13 Trim54 Adamts5 Thap7 Dhdh Gpam Socs4 Phrf1 Chrdl2 Gata6 Rgs4 Sec14l4 Tagln Znhit3 Ell Syn3 Gm11992 Cops7b
Ehd2 S1pr5 Pwwp3b Zfp7 Eif4g3 Slc25a40 Ccdc186 Bloc1s2 Aco1 Nectin1 6820408C15Rik Elac1 Ccny Prr5 Kcmf1 Ncf4 Zfp30 Ppp4r4 Mllt1 Ccdc184 Mphosph9 Artn Gfpt1 Rbm26 Uck2
Shisa2 Kcnh3 Usp10 Atmin Dusp22 Ago4 Nfe2l2 Kcnab2 Mlf2 Fcsk Cep76 Myo19 Smurf1 Katnbl1 Pus1 Abce1 Hsd3b7 Kpna1 Rasgrp3 Tent5c Smpdl3b Fbln1 Ggnbp1 Lingo3 Slc39a14
Rhbdd3 Dock7 Wdr37 Rmp64 G3bp2 Thoc7 Tcp1 Alad Mynn Igfn1 Zfp119b Prim2 Ccdc28b Mon2 Mtx2 Zfp974 Ube2g2 Cryzl1 Wbp11 Noc4l Heatr5a Ccnq H2-Q7 Nup35 Cd180
Serpina16 Ankrd55 Zfp275 Mutyh Pstpip2 Phospho1 Hipk2 Nosip Arpc1a Pfkl Mcph1 Mgat5b Npas2 Rdx Erlin1 Tomm5 Lyplal1 Sbk2 Foxr1 Slc19a1 Tmtc3 Lzts1 Ids Gm20449 Plekhg3
Hnrnpu Mdh2 Polr2h Ormdl2 Snca Aatf Tmem171 Procr Atp7b Adi1 Epm2aip1 Dhx9 Akr1b10 Notch3 Kpnb1 Zfp740 Ribc1 Smim26 Styk1 Slc68a1 Catspere2 Cdip1 Bloc1s1 Cyp2t4 Cse1l
Slc26a11 Clcn2 Dnah6 Duxf3 Myom2 Erich2 Smim7 Kdm4a Tcf24 Lhb Pf4 Nbdy Dnajb1 Tbata Cd274 Mus81 Cog1 Kat8 Dpp7 Siral2 Plekha1 Pomp Cstb Trim59 Zfp791
Ip6k3 Cd37 Tmem240 Dusp15 Tnpo3 Gpx1 Kctd10 Mlph Fyco1 Osbpl11 Them4 Ankrd33b Gabpb1 Tmem256 Atf7ip2 Clcn3 Fam185a BC029722 Cspp1 Zfp37 Angptl3 Ythdf2 Lyn Pdlim5 Slain1
Emc4 Tmem9b Rab3c Mt2 Ppp6r3 Gpalpp1 Pdzd8 Zbtb4 Sh3bgr Nudt13 Adam22 Smarcd3 Rabl6 Zfp839 Wnt5b Ly6g6d Cdhr5 Cenpm Lancl2 Rbm14 Ywhah Cd81 Mrpl57 Fgf7 Mtor
Elovl7 Brip1 Ankrd35 Dync1li2 Ptpn12 Hoxa10 Spink13 Pnisr Eif5a2 Acot2 Stap2 Tulp2 Dhrs7 Sord Sema4d Msl2 Ubox5 Vps35l Zc3hav1 Gfer Pced1a Pals1 Ect2l Rora Msl3l2
Elmod3 Golga7 Vcan Lrrc38 Pard6g Lck Col23a1 Tram1 Fasn Fancg Galr3 Ang Arid1b Mapk11 Wdsub1 Prr11 Dgkg Slc27a6 Srsf1 St3gal4 Kcnh4 Mcm6 Txndc5 Gnpda1 Rbm27
Lrrc8c Ube2e1 Inka2 Btbd10 Crispld2 Folr1 Zfp579 Coxfa4 Ccr9 Rufy3 Ncald Oscp1 Vsir Cbr3 Eef1akmt3 Khdrbs1 Srd5a1 Wdr45 Cops2 Krt80 Timmdc1 Ube2j1 Ccnc Itga3 Tsga10
Cenpo Tomm40l Sec24b Hsd17b2 Twf1 Pla1a Adamtsl5 Pigb Gnl3 Suox Notum Deptor Pnma8b Fgd1 Mta1 Dpf1 Ice2 Mettl15 Robo2 Hmgb3 Timm17a Actg1 Rxfp1 Zfyve28 Zcchc2
Gid8 Dnttip2 Liat1 Mia2 Dctpp1 Dnph1 Foxn3 Rpl22 Smpd3 Pthlh Sun3 Nr1d2 Kifbp Tubgcp5 Pla2g12a Slc5a2 Igfbp5 Tmed7 Trappc1 Zfp708 Lmtk3 Kbtbd6 Hap1 Gdpd5 Ranbp2
Aimp2 Trim2 Traf4 Itga8 Pimreg Phka1 C1galt1 Nol7 Pik3ip1 Stard13 Sp5 Polr3f Arf3 Scap 1700064H15Rik Nod1 Diras2 Ppme1 Gm14325 Jdp2 Samd4 C1ql4 Rgl2 Slc35e3 Nav3
Mturn Cfap36 Kif1a Vwa5b2 Snrnp200 Ube2c Zfp658 Wdr62 Lhx1 Gm17268 Selenov Ctps1 Mrm3 Csnk1g3 Baiap3 Zfp764 Sugt1 Kif6 1110004F10Rik Npepl1 Cln3 Polr2m Wfdc2 Por Pafah1b3
Zscan2 Mrpl46 Pds5a Ncbp2 Prkg2 Zfp575 Zkscan2 Atp5if1 Nbea Slc37a4 4930524J08Rik Fam117b Usp15 Cdcp1 Vdac2 Ptpra Ap3m2 Dbi Zfp418 Zfp771 Fdxacb1 Ankrd24 Cyp20a1 Cgrrf1 Rabif
Apoh Niban1 D630039A03Rik Lyrm1 Hnrnph1 Meis2 Slc38a1 Tmem258 Clip1 A930002H24Rik Taco1 Zdhhc18 Lrp4 Ark2n Rps14 Sbf1 Kcnn3 Mtch2 Pls3 Mrc2 H2bc7 Bahd1 Pde1c Cdon Cox15
Nherf2 Ccdc57 Tbc1d8 Rell2 Lrrc2 Ralgapa2 Timp4 Usp6nl Atp5mk Chtop Tmem210 Fnbp4 Mipep Marchf5 Efcab6 Tmod1 Insig2 Exo1 Rhbdd1 Dnajc1 Rims4 Trp53rka Kctd18 Tcerg1 Ube3b
Rad54l2 Gadd45g Srsf10 Alkbh7 Clic4 Srfbp1 Tradd Zfp511 Rgl1 Ube3a Mccc1 Tst Zzz3 Acss1 Rev3l Pign Slc25a14 Gm26920 Htatsf1 Fhl3 Gtpbp1 Ralgapa1 Utp15 Tmem150a Atxn1l
Zfpl1 Bdp1 Clcn6 Prdm11 Zfp128 Prpsap2 Ckap5 Usp22 Slc35f1 Scamp1 Nxt1 Hmgcs1 Tmc8 Calm3 Wdr35 Plppr2 Lmcd1 Id1 Ogdhl Tomm20 Sav1 Nckap5 Pinlyp Ttc8 Tmem263
Twnk Asphd2 Cdiptos Tmem60 Ints5 Erlin2 Dvl2 Gstt2 Mmp19 Nudt1 Vsig10 Cfap45 Zfp954 Vps26b Dennd3 Vangl2 Zfp141 Ankrd46 Myom3 Stxbp4 Slc11a2 Vwf Tbk1 Rnf146 Pdlim3
Drc3 Proser2 Prickle2 Srp54a Kiaa0100 Bcl9 Traj15 Itpripl2 Csrp1 Cbfb Fbxo3 Rab5b Pbld1 Pld3 Ttll13 Vgll4 Gtpbp3 Rnf167 Irf9 H2ac10 Ilrun Aasdh Paics Zfp219 Sdf2
Txk Sec14l5 Icosl Lrrc58 Ints10 Abhd12 Tceanc2 Adgb Adra2b Acacb Cracdl Slc33a1 Tada2a Nup54 Aldh6a1 Med22 Kcnb1 Ugdh Fhip2b Mllt6 Mettl5 Slc35e4 Tmem223 Zfp354a Maff
Ablim1 Gm44503 Gm21738 Hp1bp3 Wfdc6a Fdps 1700020L13Rik Rbm18 Rab6a H13 Faap24 Med13l Xpo6 Nfkbia Foxd2 Ankrd6 Ptbp2 Acot4 Cmc1 Abhd6 Mad2l1 Gpr75 C1qtnf1 Pkp2 Pinx1
Ucp3 Rpl15 Stxbp5 H2ac7 Cramp1 Bysl Bri3 Fbxl19 Fbxo30 Me2 Gmnn Nit1 Ift74 Abcc9 Arl6ip5 Kif11 Tubb4b Kbtbd4 Arhgap18 Nek7 Fen1 Ttf1 Zkscan5 Pcolce Tmem116
1700028K03Rik Txnip Map2k3 Mfsd2b Atxn2l Vps13b Pnma1 A830005F24Rik Wasf2 Snrnp27 Ilf3 Dnm3 Pex1 Rnf19b Ccdc12 Trappc5 Rplp1 Atp5mf Zfp174 Picalm R3hdm2 Tbc1d22b B4galt1 Nfxl1 Dock4
Dync1i1 Psap Hmgxb3 Sdhaf3 Epg5 Nabp2 Snx32 Zfp503 Endog Mtg1 Mrps34 Cspg5 Gnl2 Ddx10 Tnfaip3 Scnm1 Pbk Impact Zfp46 Abcf1 Xab2 Rangrf Hspa2 Arhgef1 Adm
Tulp4 Fgd3 Gm11037 Gpbp1l1 Cuedc1 Tmem9 Lypla2 Pals2 Haspin Pip4p1 Anapc2 Gnptab Tnrc6b Ca14 Glyr1 Batf2 Zfp605 Qtgal Reps2 Lrpprc Gtf2e2 Denr Trpc3 Pcdh9 Obsl1
Trh Elavl2 Hlf Usp28 Loxl4 Lypd1 Abcc3 Iah1 Mrpl20 Erh Ank1 Aldh1a2 Nsg2 Mif Zdhhc9 Hacd2 Panx1 Psma3 Hand1 Avpr1b Bag2 Etaa1 Baz1a Cabcoco1 Polr1h
Ghsr Mrtfb Il12b A530084C06Rik Gfod1 Zkscan4 Tor1aip2 Fbxo17 Zbtb7a Rasgrp4 Hyal3 Irf1 Adam11 Etv4 Rpp14 Map2 Arfgef2 Syf2 Cox5a Pik3ca Cdyl Cpne3 Vma12 Cttn Dnajc10
Noc2l Bin2 Plcxd2 Vezf1 Eefsec Aspn Ptgds Qser1 Bach2 Ddr2 Mrps18c Acad9 Dhdds Eny2 Adora2a Zfp641 Rragd Ddx3x Cilk1 1700069L16Rik Tpgs1 Gstt3 Rpl10a Or13a21 Patj
P3h2 Mcrip1 Stpg1 Cadm1 Uevld Rnps1 Tspyl2 Afmid Spryd4 Dnajc27 Zfp1006 Zfp384 Zfp82 Frg1 Cd82 Eif4enif1 Taf4b Abcg2 Lrrc41 Zfp268 Ufl1 Src Fam222b Ak1 Rps2
Fmod Cenpe Paqr7 Rnft2 Apba3 Fbxl6 Serinc3 Med30 Lrrc8d Adpgk Med6 Vamp4 Mest Oxa1l Plp2 Rbak Ube2v1 Pam16 Pxmp4 Rfx4 Tmem108 Prss46 Mob1a Bola3 Mycn
Bclaf3 Plec Prpf31 A130057D12Rik Atp5f1e Sidt1 Phldb3 Hfe Fbxo22 Ccdc159 Sdhaf2 Phf12 Ankmy2 Irs4 Ftsj3 Ccser1 Rbm45 Mbnl1 Zfp521 Ablim2 Tmem184b Errfi1 Sgms1 Pecr Nudt21
Ncstn Slc75a1 Castor1 R3hdm4 Ccdc50 Zfp710 Epb41l4b Slpi Aqp5 Nab1 Hprt1 Calm1 Scrn2 Slc19a2 Azin2 Las1l Adam23 Nucleolin Efcab3 Nubp2 Slco3a1 Pik3cb Polg2 Hint2 Igsf6
Il10rb Baz2b Clcn7 Rarg Pef1 Cc2d1b Sult6b2 4930555F03Rik Commd9 Cep44 Cnot6 Xrra1 Ramacl Cyp4v3 Dner Rps3a1 Gzf1 Snx25 Plcb1 Phb1 Hnrnpab Pwwp3a Cdkl5 Sec23a Cdh11
Sh2b2 Nt5dc3 Acp1 Spta1 Avil Armc7 Rcl1 Troap Prm1 Tmem126a Fnip2 Megf6 Cmtm7 6430550D23Rik Zfp937 Akr7a5 Tent5b Hspb9 Itpkb Setd3 Fam193a Cox14 Tle1 Arfip2 Tmed4
Crtc2 Kifc5b Uba52 Fstl5 Slc25a42 Tspan18 Cfap20 Atp1b3 Flii Dnajc25 Ipo11 Slc49a3 Pip4k2b Ap1ar Ing4 Ptpn18 Pcgf2 Lnpep S100a13 Cpa2 Traj25 Pcf11 Slc25a29 Ppl Slc35a5
Glis1 Eef1a1 4930519P11Rik Eya2 Tg Ppp1r13l Ndrg1 Tp63 Poln Fn3krp Nek1 Acp2 Wnt1 Grm8 Grid2ip Cntn2 Atat1 Ndufaf5 Jam2 Phf7 Xpa Bpgm Patl1 Gclm Oard1
Vwc2l Ell2 Bub3 Tpd52l1 Cyren Eloc Adss1 Med10 Trim36 Slc10a6 Timm9 St6gal1 Cic Elmo1 Cyp2j9 Rmdn1 Tacc3 Zc3h13 Fastkd2 Ddx1 Gad2 Chic1 Cartpt Kcnk6 Rbm12b1
Atp6v0c Enpp1 Rpl6 Zfp26 Nomo1 1700109H08Rik Gm10549 Osbpl7 Sipa1 Itgbl1 Sec24d Olfm1 Vrk2 Irgm1 Hcn3 Tgfb3 Cisd3 Elf3 Rab11fip3 Mob4 Ube2d3 Rab27a Vit Sema6a Prpf4
Slc30a2 Scml4 Kif22 Dusp4 Apol7a Prkd2 Ppp4r2 Aldh1b1 Atp11a Osbp Riiad1 Akt1 Lhpp Ddah1 Itpkc Wdr5b Traf3ip3 Trappc8 Casp7 Them7 Frmpd1 Radil Ghdc Duox2 Esco2
Nudt19 Polr2g Mtres1 Akr1b1 Fam13b Kcnj2 Mrpl28 Kantr Nkiras2 Cited2 Lztr1 Tsen2 Mgst3 Strap Arfgap3 Alkbh5 Slc35g2 Cldn7 AW551984 Pml Med31 Slc60a2a Agfg2 Fbln7 Fhad1
Atp11c Sema4b Msh2 Ndufa12 Clca3a1 Negr1 Cop1 Eif3a Orc1 Nampt Tlcd3b Mtr Cacna1s B4galnt2 C1rb Nat8f4 Haus8 Or2z8 Fxyd1 BC025920 Usp12 Xpot Meiob Capn3 Hmgn1
Gns Fam228b Ppp1r35 Ache Luc7l2 Neu2 Polr3k Adcy7 Ccndbp1 Acbd7 Cfap20dc Iqck Smap2 Pou2af3 Chp1 Fkbp11 Zmat2 Morf4l1 Nenf Tnfrsf12a Plaa Mrps6 Cacna1g Cnnm3 Hars1
Zfp280c Mal Arrdc2 Slc6a11 Acbd4 Arhgap12 Pmel Pfn1 Pole2 Myh14 Slc17a9 Tubg1 Zfp316 Rab40b Hoxa3 Foxk1 Gfm1 Fbxo36 Cpsf3 Tmem19 Pls1 Lrp8 Zfp932 Gm29609 Rnf150
Top2a Ankle2 Tmem192 Grb2 Pdcd5 Map3k10 Mcf2l Bbs12 Tap1 Golm2 Ulk4 Hspa4 Calhm2 Stom Fam168b Slc35a1 Zfp729b Styxl1 4933424G06Rik Ddit4 Fuz Tm9sf4 Foxe1 Trappc9 Ncoa1
Tbx5 Spint2 Nusap1 Bltp3b Slc47a1 Wdr33 Zmiz2 Nkx2-9 Acat2 Vash2 Ptgfrn Plcb4 Fndc7 Snrnp40 Evi5l Fam81a Ift57 Gatm Wwc2 Epc1 G6pc3 Wfikkn2 Arv1 Vmn1r4 Bcl9l
Msl1 Nrbf2 Slc33a2 3110018I06Rik Rpa1 Nat8f1 Kif16b Mycbp B9d1 Slc25a26 Lrrc4 Mfge8 Irgm2 Ttc39a Rraga Rab11fip5 Mtnd4 Ncln Tesk1 Hnrnpl Zfp36l2 Ppp1r16b Pgghg Entpd7 Isg20l2
Vps26a Dpy19l3 Fbxo8 Usp16 Wasf1 Nemf Pak2 Pdcd7 Eps15l1 Il2rb Enc1 Galnt10 Mllt3 Nfasc Cmah Taok3 Plekhg4 Chst14 Otud4 D3Ertd751e Polr1f Psmb7 Slc22a28 Ttc4 Tbc1d15
Serpina3i Bloc1s4 Slc66a1 Tomm70a Trim6 Syne2 Ppp2ca Glg1 6430548M08Rik Timm10 Ints8 Smg6 Ston1 Mrpl48 Lsm12 Zscan25 Slc6a6 Rars1 Tor1aip1 Gng2 Kazald1 Nudt2 Ncoa7 Hmga2 Arl3
2310057M21Rik Fam171a2 Apobec1 Batf3 Knop1 Nucks1 Rps6ka1 Lancl1 Fbl Cdc42 Ormdl1 Etnk1 Btf3l4 C730034F03Rik Mageb3 Zfp106 Med12 Sdr39u1 Rwdd2b Gsta5 Dio3 Parp10 Ptpn4 Ywhab Nherf1
Nuak2 Rab18 Zfp386 Rab2a Ska3 Hcrtr1 Pstpip1 Gtf2h4 Pdx1 Rgmb Klf3 Taf3 Tmie Epb41l5 Gpc2 Cuedc2 Zmiz1 Nup210l Uprt Sh3glb2 B4galt7 Hexim2 Insr Prr3 B4galnt1
Setd1b Mettl3 Map6 Neil3 Uqcr10
